# synapse morphology variant WBPhenotype:0000616

Organism: Caenorhabditis elegans
Source: WormEnrichr library Phenotypes WormBase 2018
Set type: genes associated with a phenotype

Genes (13):
nid-1, unc-2, lin-23, inx-19, unc-43, fsn-1, unc-11, unc-77, sng-1, sad-1, irx-1, rpm-1, unc-36
